Organism: Rattus norvegicus
Source: Gene Ontology annotations
Aspect: biological process
Evidence codes: ISO sequence orthology

Genes annotated directly: involved in, ISO (4):
Cxcl13, Mir16-2, Mir322, Mir322-2

GO term: negative regulation of endothelial cell chemotaxis to fibroblast growth factor
Any process that stops, prevents or reduces the frequency, rate or extent of endothelial cell chemotaxis to fibroblast growth factor.
Identifier: GO:2000545
Parent terms: is a negative regulation of cell chemotaxis to fibroblast growth factor; is a regulation of endothelial cell chemotaxis to fibroblast growth factor; is a negative regulation of endothelial cell chemotaxis
Regulates: negatively regulates endothelial cell chemotaxis to fibroblast growth factor
